hepatoblastoma
Homo sapiens, Rat Genome Database disease ontology annotations

A malignant neoplasm occurring in young children, primarily in the liver, composed of tissue resembling embryonal or fetal hepatic epithelium, or mixed epithelial and mesenchymal tissues. (Stedman, 25th ed)

Identifier: DOID:687
Synonyms: HBL; hepatoblastomas
Parent terms: is a liver cancer; is a Complex and Mixed Neoplasms
Evidence codes: EXP inferred from experiment; HEP high-throughput expression pattern; IAGP association of genotype and phenotype; IDA direct assay; IEP expression pattern; IMP mutant phenotype

Genes annotated directly (39):
- MKI67 (marker of proliferation Ki-67): ameliorates, IDA PMID:31541079
- FLNA (filamin A): IAGP from ClinVar PMID:28492532
- DIS3L2 (DIS3 like 3'-5' exoribonuclease 2): IAGP from ClinVar PMID:28492532
- APOA1 (apolipoprotein A1): IEP PMID:27974108
- FANCD2 (FA complementation group D2): IAGP from ClinVar PMID:25741868
- CDH1 (cadherin 1): IEP PMID:16465411
- SPOP (speckle type BTB/POZ protein): IEP PMID:24912477
- ZFHX3 (zinc finger homeobox 3): IEP PMID:33368532
- GPC3 (glypican 3): IEP PMID:23530909
- NAP1L1 (nucleosome assembly protein 1 like 1): IEP PMID:12935928
- EP300 (EP300 lysine acetyltransferase): IAGP from ClinVar PMID:28492532
- SMO (smoothened, frizzled class receptor): IEP PMID:21159571
- FH (fumarate hydratase): IAGP from ClinVar PMID:25741868
- REN (renin): IAGP from ClinVar PMID:25741868
- DHCR7 (7-dehydrocholesterol reductase): IAGP from ClinVar PMID:25741868
- MIR21 (microRNA 21): IEP PMID:27601233
- PCNA (proliferating cell nuclear antigen): EXP from CTD PMID:11560253
- TGFA (transforming growth factor alpha): EXP from CTD PMID:11560253
- FAS (Fas cell surface death receptor): IAGP from ClinVar PMID:28492532; IEP PMID:10398166
- SALL4 (spalt like transcription factor 4): IEP PMID:23822878
- GLI3 (GLI family zinc finger 3): IAGP from ClinVar PMID:25741868
- ARID1A (AT-rich interaction domain 1A): IAGP from ClinVar PMID:22009941
- JAG1 (jagged canonical Notch ligand 1): IAGP from ClinVar PMID:25741868
- APC (APC regulator of Wnt signaling pathway): IAGP from ClinVar PMID:1316610
- SLX4 (SLX4 structure-specific endonuclease subunit): IAGP from ClinVar PMID:25741868
- IGF2 (insulin like growth factor 2): EXP from CTD PMID:23958494
- CLDN1 (claudin 1): severity, IEP PMID:16647953
- CTNNB1 (catenin beta 1): EXP from CTD PMID:21237236; IAGP from ClinVar; IAGP from ClinVar PMID:10398436; 2 more
- AXIN2 (axin 2): IEP PMID:11809809
- MIR34A (microRNA 34a): severity, IEP PMID:27046304
- ABCB4 (ATP binding cassette subfamily B member 4): IAGP from ClinVar PMID:25741868
- SALL1 (spalt like transcription factor 1): IEP PMID:23822878
- COL7A1 (collagen type VII alpha 1 chain): IAGP from ClinVar PMID:28492532
- DPEP1 (dipeptidase 1): ameliorates, IMP PMID:31541079
- DOCK8 (dedicator of cytokinesis 8): IAGP from ClinVar PMID:28492532
- TP53 (tumor protein p53): IAGP from ClinVar PMID:12826609
- DROSHA (drosha ribonuclease III): IAGP from ClinVar; IAGP from ClinVar PMID:25741868
- ARSL (arylsulfatase L): IAGP from ClinVar PMID:16199547
- MIR193A (microRNA 193a): exacerbates, HEP PMID:31541079

Genes annotated directly: IAGP from ClinVar (9):
- EXT2 (exostosin glycosyltransferase 2)
- FAH (fumarylacetoacetate hydrolase)
- FRMPD1 (FERM and PDZ domain containing 1)
- MUTYH (mutY DNA glycosylase)
- NDRG4 (NDRG family member 4)
- NYNRIN (NYN domain and retroviral integrase containing)
- RECQL (RecQ like helicase)
- RHBDF2 (rhomboid 5 homolog 2)
- TGFBR2 (transforming growth factor beta receptor 2)
